GO term: ACG codon-amino acid adaptor activity
Species: Candida parapsilosis CDC317
Database: Gene Ontology annotations
Description: A triplet codon-amino acid adaptor activity that recognizes an ACG codon.
Identifier: GO:0033440
Parent terms: is a triplet codon-amino acid adaptor activity
Aspect: molecular function
Evidence codes: ISM sequence model

Genes annotated directly (1):
- tT(CGU)1: enables, ISM PMID:9023104
